# Antley-Bixler syndrome with disordered steroidogenesis

Organism: Xenopus laevis
Source: Alliance of Genome Resources disease annotations
Evidence codes: IEA electronic annotation

An Antley-Bixler syndrome that is characterized at birth or prenatally by malformations and deformities affecting the majority of the skeleton and other areas of the body with autosomal recessive inheritance of the FGFR2 gene.

Associated genes (2):
- por.L (P450 (cytochrome) oxidoreductase L homeolog): implicated via orthology, IEA based on POR (Hsa)
- por.S (P450 (cytochrome) oxidoreductase S homeolog): implicated via orthology, IEA based on POR (Hsa)

Identifier: DOID:0050462
Synonyms: ABS1; Antley-Bixler syndrome, autosomal dominant; Antley-Bixler syndrome like phenotype with disordered steroidogenesis; Antley-Bixler Syndrome with Genital Anomalies and Disordered Steroidogenesis; Congenital Adrenal Hyperplasia Due To Apparent Combined P450c17 and P450c21 Deficiency; POR deficiency
Parent terms: is a autosomal recessive disease; is a Antley-Bixler syndrome; is a Urogenital Abnormalities
